Disease: dihydropyrimidine dehydrogenase deficiency
Species: Xenopus tropicalis
Database: Alliance of Genome Resources disease annotations
Description: A purine-pyrimidine metabolic disorder that is an autosomal recessive metabolic disorder in which there is absent or significantly decreased activity of dihydropyrimidine dehydrogenase, an enzyme involved in the metabolism of uracil and thymine.
Identifier: DOID:14218
Synonyms: dihydropyrimidine dehydrogenase deficiencies; dihydropyrimidinuria; Dihydropyrimidinurias; dihydrouracil dehydrogenase deficiency; DPD Deficiencies; DPD Deficiency
Parent terms: is a purine-pyrimidine metabolic disorder
Evidence codes: IEA electronic annotation

Associated genes (2):
- dpyd (dihydropyrimidine dehydrogenase): implicated via orthology, IEA based on DPYD (Hsa)
- xrcc1 (X-ray repair complementing defective repair in Chinese hamster cells 1): implicated via orthology, IEA based on XRCC1 (Hsa)
